Organism: Mus musculus
Source: Enrichr library MGI Mammalian Phenotype 2017
Set type: genes associated with a phenotype

Genes (29):
- Tyrobp (TYRO protein tyrosine kinase binding protein)
- Ikzf3 (IKAROS family zinc finger 3)
- Ash1l (ASH1 like histone lysine methyltransferase)
- Ighm (immunoglobulin heavy constant mu)
- Fasl (Fas ligand)
- Pdcd1 (programmed cell death 1)
- Cd86 (CD86 antigen)
- Gadd45a (growth arrest and DNA-damage-inducible 45 alpha)
- Cdkn1a (cyclin dependent kinase inhibitor 1A)
- Id3 (inhibitor of DNA binding 3)
- Col17a1 (collagen, type XVII, alpha 1)
- Apoe (apolipoprotein E)
- Trim21 (tripartite motif-containing 21)
- Was (Wiskott-Aldrich syndrome)
- Rasgrp1 (RAS guanyl releasing protein 1)
- Il6st (interleukin 6 signal transducer)
- Zap70 (zeta-chain (TCR) associated protein kinase)
- Tcra (T cell receptor alpha chain)
- Lat2 (linker for activation of T cells family, member 2)
- Lat (linker for activation of T cells)
- Cyp19a1 (cytochrome P450, family 19, subfamily a, polypeptide 1)
- Lyn (Lyn proto-oncogene, Src family tyrosine kinase)
- Fas (Fas cell surface death receptor)
- Ptpn6 (protein tyrosine phosphatase, non-receptor type 6)
- Foxp3 (forkhead box P3)
- Fbn1 (fibrillin 1)
- Apcs (amyloid P component, serum)
- Aire (autoimmune regulator)
- Mta2 (metastasis-associated gene family, member 2)

Gene set: MP:0003725 increased autoantibody level
